# conical molar

Organism: Mus musculus
Source: Mouse Genome Informatics, Mammalian Phenotype annotations of single-gene genotypes

a molar tooth whose sides converge or taper together incisally forming a peg-shaped (coniform) crown

Genes whose perturbation gives this phenotype (2):
- Fam20a (FAM20A, golgi associated secretory pathway pseudokinase): Fam20a<tm1Lex>/Fam20a<tm1Lex> PMID:22732358
- Fam20c (FAM20C, golgi associated secretory pathway kinase): Fam20c<tm1Lex>/Fam20c<tm1Lex> PMID:22732358

Identifier: MP:0030500
Synonyms: cone-shaped molar; conical molar tooth; conical molars; conoid molar; peg molar; peg-like molar
Parent terms: is a abnormal molar morphology; is a conical tooth
